Organism: Gallus gallus
Source: Gene Ontology annotations
Aspect: cellular component
Evidence codes: IBA biological aspect of ancestor; IEA electronic annotation

Genes annotated directly (4):
- MED12 (mediator complex subunit 12): part of, IEA
- CCNC (cyclin C): part of, IEA
- CDK8 (cyclin dependent kinase 8): part of, IBA; IEA
- CDK19 (cyclin dependent kinase 19): part of, IBA

GO term: CKM complex
Cyclin-dependent kinase complex which reversibly associates with the Mediator complex. In Saccharomyces cerevisiae it consists of SSN2, SSN3, SSN8 and SRB8.
Identifier: GO:1990508
Synonyms: CDK8 kinase module; SRB8-SRB11 complex; SRB8/9/10/11 complex
Parent terms: is a nuclear cyclin-dependent protein kinase holoenzyme complex
